Gene list: UBC9
Organism: Saccharomyces cerevisiae
Source: YeastEnrichr library PPI Hubs BioGRID 2018
Set type: interaction partners of the named gene

Genes (145):
AAP1, ABP1, AOS1, ARD1, ARP9, ATP4, BEM2, BFR1, BIK1, BIM1, BIR1, BUD3, CBF2, CDC10, CDC11, CDC12, CDC14, CDC3, CDC39, CEP3, CST26, CST9, DBP10, DBP5, DCS1,
DNM1, DRS1, ERB1, ERG26, ESC2, EUC1, FPR4, GCN2, HAS1, HEF3, HMO1, HOF1, hus5, ILV1, ILV3, INN1, KAP114, KAR9, KRE33, KSP1, LEU9, LSM12, MIS1, MMS21, MRE11,
MRH1, MRM1, NAB2, NAM7, NDC80, NDE1, NDI1, NET1, NFI1, NIP1, NIP7, NOC2, NOG1, NOP12, NOP13, NOP2, NOP4, NOP7, NSE5, NUG1, PAC1, Pdc, POL30, PRP6, PUF2,
QRI1, RAD18, RAD5, RAD51, RAD52, RAD59, RAD6, RDL1, RED1, RET2, RFC3, RLI1, RNQ1, ROK1, RPA135, RPC37, RPC40, RPF2, RPG1, RPN9, RRP5, RRS1, RTS1, SAP1, SEC18,
SFP1, SGS1, SIZ1, SLF1, SLK19, SLX5, SLX8, SMD2, SMT3, SPC24, SPC42, SPP41, SRO9, SRP21, SRP68, SRP72, SRS2, SSB2, STH1, STU2, SWC3, SXM1, TAF12, TAF5, TIF4632,
TMA64, TOF2, TOP2, TPS1, TRR1, TRX3, TSL1, TSR1, TYE7, UBA1, UBA2, UBC9, UBE2I, UTP10, VPS72, XRN1, YHR214C-B, YKT6, YLR419W, YPK1
